microRNA: gga-miR-138-5p
Species: Gallus gallus
Database: miRDB v6.0
Method: targets predicted by MirTarget, scored from 50 to 100; a score above 80 is most likely real

Predicted targets, score 80 to 90 (124):
- AEBP2 (AE binding protein 2)
- AGPAT3 (1-acylglycerol-3-phosphate O-acyltransferase 3)
- AHCYL2 (adenosylhomocysteinase like 2)
- AKAP11 (A-kinase anchoring protein 11)
- AMMECR1 (AMMECR nuclear protein 1)
- AOAH (acyloxyacyl hydrolase)
- ATIC (5-aminoimidazole-4-carboxamide ribonucleotide formyltransferase/IMP cyclohydrolase)
- ATP2A3 (ATPase sarcoplasmic/endoplasmic reticulum Ca2+ transporting 3)
- BCL11A (BCL11 transcription factor A)
- BIRC2 (baculoviral IAP repeat containing 2)
- BNIP3L (BCL2 interacting protein 3 like)
- BRD3 (bromodomain containing 3)
- BRI3BP (BRI3 binding protein)
- CACFD1 (calcium channel flower domain containing 1)
- CD3E (CD3 epsilon subunit of T-cell receptor complex)
- CDC42 (cell division cycle 42)
- CLIP1 (CAP-Gly domain containing linker protein 1)
- CLRN2 (clarin 2)
- CNRIP1 (cannabinoid receptor interacting protein 1)
- COG4 (component of oligomeric golgi complex 4)
- COL6A2 (collagen type VI alpha 2 chain)
- COQ7 (coenzyme Q7, hydroxylase)
- CRLS1 (cardiolipin synthase 1)
- CTSG (cathepsin G)
- CYB5R2 (cytochrome b5 reductase 2)
- DAP (death associated protein)
- DCP1A (decapping mRNA 1A)
- E2F7 (E2F transcription factor 7)
- EPHA8 (EPH receptor A8)
- EXFABP (extracellular fatty acid-binding protein)
- FAM169A (family with sequence similarity 169 member A)
- FEM1C (fem-1 homolog C)
- FERMT2 (fermitin family member 2)
- FMOD (fibromodulin)
- FRMD4A (FERM domain containing 4A)
- FUT9 (fucosyltransferase 9)
- GATB (glutamyl-tRNA amidotransferase subunit B)
- GBE (globin E)
- GJC2 (gap junction protein gamma 2)
- GPC5 (glypican 5)
- GPR12 (G protein-coupled receptor 12)
- HPS3 (HPS3, biogenesis of lysosomal organelles complex 2 subunit 1)
- IDO2 (indoleamine 2,3-dioxygenase 2)
- IGDCC3 (immunoglobulin superfamily DCC subclass member 3)
- IRS4 (insulin receptor substrate 4)
- ITPK1 (inositol-tetrakisphosphate 1-kinase)
- JARID2 (jumonji and AT-rich interaction domain containing 2)
- JAZF1 (JAZF zinc finger 1)
- JMJD8 (jumonji domain containing 8)
- KSR1 (kinase suppressor of ras 1)
- LOC423119 (fatty acid desaturase 1-like)
- LOC424740 (uncharacterized LOC424740)
- LRRC66 (leucine rich repeat containing 66)
- LZTS3 (leucine zipper tumor suppressor family member 3)
- MAFK (MAF bZIP transcription factor K)
- MCU (mitochondrial calcium uniporter)
- MIER3 (MIER family member 3)
- MPLKIP (M-phase specific PLK1 interacting protein)
- MPZL2 (myelin protein zero like 2)
- MTA3 (metastasis associated 1 family member 3)
- MTUS2 (microtubule associated tumor suppressor candidate 2)
- MXD1 (MAX dimerization protein 1)
- NAALADL2 (N-acetylated alpha-linked acidic dipeptidase like 2)
- NATD1 (N-acetyltransferase domain containing 1)
- NBEAL1 (neurobeachin like 1)
- NCDN (neurochondrin)
- NCF1C (neutrophil cytosolic factor 1C pseudogene)
- NEUROD1 (neuronal differentiation 1)
- ORMDL1 (ORMDL sphingolipid biosynthesis regulator 1)
- P2RX1 (purinergic receptor P2X 1)
- PALM (paralemmin)
- PDE7B (phosphodiesterase 7B)
- PLPPR4 (phospholipid phosphatase related 4)
- PPDPF (pancreatic progenitor cell differentiation and proliferation factor)
- PPP2R3A (protein phosphatase 2 regulatory subunit B''alpha)
- PRICKLE4 (prickle planar cell polarity protein 4)
- PRRG3 (proline rich and Gla domain 3)
- PRTFDC1 (phosphoribosyl transferase domain containing 1)
- PTP4A1 (protein tyrosine phosphatase type IVA, member 1)
- PTPN2 (protein tyrosine phosphatase non-receptor type 2)
- PUM1 (pumilio RNA binding family member 1)
- RB1CC1 (RB1 inducible coiled-coil 1)
- RD3 (retinal degeneration 3)
- RERG (RAS like estrogen regulated growth inhibitor)
- RFLNA (refilin A)
- RHOT2 (ras homolog family member T2)
- RIMS4 (regulating synaptic membrane exocytosis 4)
- RMND5A (required for meiotic nuclear division 5 homolog A)
- RNF128 (ring finger protein 128, E3 ubiquitin protein ligase)
- RNF130 (ring finger protein 130)
- RNF38 (ring finger protein 38)
- RPRD1B (regulation of nuclear pre-mRNA domain containing 1B)
- SELENOM (selenoprotein M)
- SIRT1 (sirtuin 1)
- SLCO3A1 (solute carrier organic anion transporter family member 3A1)
- SNCB (synuclein beta)
- SNX30 (sorting nexin family member 30)
- SSBP2 (single stranded DNA binding protein 2)
- STRADB (STE20-related kinase adaptor beta)
- STXBP5 (syntaxin binding protein 5)
- STXBP6 (syntaxin binding protein 6)
- SYNE3 (spectrin repeat containing nuclear envelope family member)
- SYNJ2BP (synaptojanin 2 binding protein)
- SYT12 (synaptotagmin 12)
- TACR2 (tachykinin receptor 2)
- TBC1D30 (TBC1 domain family member 30)
- TCOF1 (treacle ribosome biogenesis factor 1)
- TM7SF3 (transmembrane 7 superfamily member 3)
- TMEM168 (transmembrane protein 168)
- TMEM70 (transmembrane protein 70)
- TMEM9 (transmembrane protein 9)
- TMTC4 (transmembrane and tetratricopeptide repeat containing 4)
- TNFRSF13B (TNF receptor superfamily member 13B)
- TRABD (TraB domain containing)
- TRPS1 (transcriptional repressor GATA binding 1)
- UBE2H (ubiquitin conjugating enzyme E2 H)
- UBP1 (upstream binding protein 1 (LBP-1a))
- UHRF1BP1 (UHRF1 binding protein 1)
- USP12 (ubiquitin specific peptidase 12)
- USP47 (ubiquitin specific peptidase 47)
- UST (uronyl 2-sulfotransferase)
- ZCCHC14 (zinc finger CCHC-type containing 14)
- ZFPM2 (zinc finger protein, FOG family member 2)
- ZNF704 (zinc finger protein 704)

Predicted targets, score 90 to 100 (64):
- AGO1 (argonaute 1, RISC catalytic component)
- USP44 (ubiquitin specific peptidase 44)
- ADAMTS5 (ADAM metallopeptidase with thrombospondin type 1 motif 5)
- LSM14A (LSM14A, mRNA processing body assembly factor)
- KCTD10 (potassium channel tetramerization domain containing 10)
- PLEKHD1 (pleckstrin homology and coiled-coil domain containing D1)
- ITGB3BP (integrin subunit beta 3 binding protein)
- TMEM98 (transmembrane protein 98)
- STAG1 (stromal antigen 1)
- ZNF555 (zinc finger protein 555)
- BST1 (bone marrow stromal cell antigen 1)
- HIVEP2 (HIVEP zinc finger 2)
- NSMF (NMDA receptor synaptonuclear signaling and neuronal migration factor)
- MCC (mutated in colorectal cancers)
- BAZ1B (bromodomain adjacent to zinc finger domain 1B)
- SNCAIP (synuclein alpha interacting protein)
- FAM107B (family with sequence similarity 107 member B)
- KMT5B (lysine methyltransferase 5B)
- PAPD5 (poly(A) RNA polymerase D5, non-canonical)
- LYPLA1 (lysophospholipase 1)
- FAM149B1 (family with sequence similarity 149 member B1)
- PTF1A (pancreas specific transcription factor, 1a)
- JMJD1C (jumonji domain containing 1C)
- RCAN2 (regulator of calcineurin 2)
- RSL1D1 (ribosomal L1 domain containing 1)
- GATSL2 (GATS protein like 2)
- SIN3A (SIN3 transcription regulator family member A)
- GATAD2A (GATA zinc finger domain containing 2A)
- PDIK1L (PDLIM1 interacting kinase 1 like)
- CDR2L (cerebellar degeneration related protein 2 like)
- GTPBP1 (GTP binding protein 1)
- PPARGC1A (PPARG coactivator 1 alpha)
- L3MBTL4 (l(3)mbt-like 4 (Drosophila))
- KLF11 (Kruppel like factor 11)
- RELN (reelin)
- ANK1 (ankyrin 1)
- MTF2 (metal response element binding transcription factor 2)
- CERK (ceramide kinase)
- L3MBTL3 (L3MBTL histone methyl-lysine binding protein 3)
- C8orf59 (chromosome 8 open reading frame 59)
- DESI2 (desumoylating isopeptidase 2)
- CNOT9 (CCR4-NOT transcription complex subunit 9)
- UPF2 (UPF2 regulator of nonsense mediated mRNA decay)
- PXK (PX domain containing serine/threonine kinase like)
- KDELR2 (KDEL endoplasmic reticulum protein retention receptor 2)
- KANK1 (KN motif and ankyrin repeat domains 1)
- PAPPA (pappalysin 1)
- LRP11 (LDL receptor related protein 11)
- DSG4 (desmoglein 4)
- FER (fer (fps/fes related) tyrosine kinase)
- ARL13B (ADP ribosylation factor like GTPase 13B)
- IGFALS (insulin like growth factor binding protein acid labile subunit)
- SYS1 (SYS1, golgi trafficking protein)
- CALN1 (calneuron 1)
- NBEA (neurobeachin)
- MIF4GD (MIF4G domain containing)
- LYPLA2 (lysophospholipase 2)
- ZRANB1 (zinc finger RANBP2-type containing 1)
- SUV39H2 (suppressor of variegation 3-9 homolog 2)
- FILIP1L (filamin A interacting protein 1 like)
- LPP (LIM domain containing preferred translocation partner in lipoma)
- THRB (thyroid hormone receptor beta)
- TCF3 (transcription factor 3)
- KLF12 (Kruppel-like factor 12)

Transcript models since retired from RefSeq, score 80 or more (83):
- XM_001233622
- XM_004935336
- XM_004938244
- XM_004938794
- XM_004944519
- XM_004949276
- XM_015275131
- XM_015275753
- XM_015276224
- XM_015276399
- XM_015276923
- XM_015277070
- XM_015277072
- XM_015277293
- XM_015277523
- XM_015277530
- XM_015277897
- XM_015278314
- XM_015278819
- XM_015278981
- XM_015279013
- XM_015279660
- XM_015279663
- XM_015279946
- XM_015280065
- XM_015280066
- XM_015280708
- XM_015280823
- XM_015281041
- XM_015281230
- XM_015281323
- XM_015281325
- XM_015281326
- XM_015281719
- XM_015282693
- XM_015282980
- XM_015283042
- XM_015283233
- XM_015283456
- XM_015283741
- XM_015283742
- XM_015283865
- XM_015283952
- XM_015284199
- XM_015284200
- XM_015285697
- XM_015286823
- XM_015287588
- XM_015287669
- XM_015287945
- XM_015288463
- XM_015288464
- XM_015289059
- XM_015291367
- XM_015291435
- XM_015291436
- XM_015291438
- XM_015291439
- XM_015291440
- XM_015292067
- XM_015293466
- XM_015293467
- XM_015293468
- XM_015293786
- XM_015293789
- XM_015293979
- XM_015294250
- XM_015295662
- XM_015295704
- XM_015296579
- XM_015296580
- XM_015296581
- XM_015296582
- XM_015296824
- XM_015297304
- XM_015297600
- XM_015297746
- XM_015299730
- XM_015300041
- XM_015300095
- XM_418290
- XM_421181
- XM_421634
